Organism: Homo sapiens
Source: Probes & Drugs

Targets (15):
- CHRM4 (cholinergic receptor muscarinic 4): biochemical pActivity 5.05
- CHRM5 (cholinergic receptor muscarinic 5): biochemical pActivity 5.05
- CHRM3 (cholinergic receptor muscarinic 3): biochemical pActivity 5.05
- CHRM1 (cholinergic receptor muscarinic 1): biochemical pActivity 5.05
- CHRNA6 (cholinergic receptor nicotinic alpha 6 subunit): biochemical pActivity 8.52
- CHRM2 (cholinergic receptor muscarinic 2): biochemical pActivity 5.05
- CHRNA1 (cholinergic receptor nicotinic alpha 1 subunit): biochemical pActivity 4.8
- CHRNA7 (cholinergic receptor nicotinic alpha 7 subunit): biochemical pActivity 8.52
- CHRNB3 (cholinergic receptor nicotinic beta 3 subunit): biochemical pActivity 8.52
- CHRNA3 (cholinergic receptor nicotinic alpha 3 subunit): biochemical pActivity 4.64
- CHRNA5 (cholinergic receptor nicotinic alpha 5 subunit): biochemical pActivity 8.52
- CHRNA4 (cholinergic receptor nicotinic alpha 4 subunit): agonist; biochemical pActivity 5.75; drug target
- CHRNA2 (cholinergic receptor nicotinic alpha 2 subunit): biochemical pActivity 8.52
- CHRNB4 (cholinergic receptor nicotinic beta 4 subunit): biochemical pActivity 4.64
- CHRNB2 (cholinergic receptor nicotinic beta 2 subunit): agonist; biochemical pActivity 5.75; drug target

Compound: ALTINICLINE
